Set: PMC7145008-pone.0231321.s002.xlsx-Down-regulated Genes Acute RE-Gene Id
Species: Homo sapiens
Database: Enrichr library Rummagene signatures
Study: PMC7145008
Set type: gene sets mined from supplementary tables of open-access papers
Resource: https://rummagene.com/

Labelled down (27):
- BTNL9 (butyrophilin like 9)
- CD34 (CD34 molecule)
- CFD (complement factor D)
- COL15A1 (collagen type XV alpha 1 chain)
- COL1A2 (collagen type I alpha 2 chain)
- COL3A1 (collagen type III alpha 1 chain)
- COL6A3 (collagen type VI alpha 3 chain)
- CXXC5 (CXXC finger protein 5)
- DCN (decorin)
- FBLN2 (fibulin 2)
- FN1 (fibronectin 1)
- HMCN2 (hemicentin 2)
- HSPG2 (heparan sulfate proteoglycan 2)
- LRP1 (LDL receptor related protein 1)
- LTBP4 (latent transforming growth factor beta binding protein 4)
- MRC2 (mannose receptor C-type 2)
- NHERF2 (NHERF family PDZ scaffold protein 2)
- PER1 (period circadian regulator 1)
- PER3 (period circadian regulator 3)
- PLEKHH3 (pleckstrin homology, MyTH4 and FERM domain containing H3)
- SLC38A3 (solute carrier family 38 member 3)
- SMOC2 (SPARC related modular calcium binding 2)
- TEF (TEF transcription factor, PAR bZIP family member)
- THBS4 (thrombospondin 4)
- TNXA (tenascin XA (pseudogene))
- TNXB (tenascin XB)
- TOB2 (transducer of ERBB2, 2)
